CTCF (CCCTC-binding factor) (part 18 of 18)
Homo sapiens, GTRD 20.06

Method: at least one ChIP-seq meta-cluster of the factor in the promoter, -1000 to +100 bp from the transcription start site

Bound genes, continued:
TMEM150A, TMEM150B, TMEM150C, TMEM151A, TMEM151B, TMEM154, TMEM156, TMEM158, TMEM160, TMEM161A, TMEM161B, TMEM161B-DT, TMEM163, TMEM164, TMEM165, TMEM167A, TMEM167B, TMEM167B-DT, TMEM168, TMEM169, TMEM17, TMEM170A, TMEM170B, TMEM171, TMEM174,
TMEM175, TMEM176A, TMEM176B, TMEM177, TMEM178A, TMEM178B, TMEM179, TMEM179B, TMEM18, TMEM18-DT, TMEM181, TMEM182, TMEM183A, TMEM183AP1, TMEM183AP4, TMEM183AP5, TMEM183AP6, TMEM183BP, TMEM184A, TMEM184B, TMEM184B-AS1, TMEM184C, TMEM185A, TMEM185B, TMEM186,
TMEM187, TMEM190, TMEM191A, TMEM191B, TMEM191C, TMEM192, TMEM196, TMEM198, TMEM198B, TMEM200A, TMEM200B, TMEM200C, TMEM201, TMEM202, TMEM203, TMEM204, TMEM205, TMEM207, TMEM208, TMEM209, TMEM210, TMEM212, TMEM213, TMEM214, TMEM215,
TMEM216, TMEM217, TMEM218, TMEM219, TMEM220, TMEM220-AS1, TMEM221, TMEM222, TMEM223, TMEM225, TMEM225B, TMEM229A, TMEM229B, TMEM230, TMEM231, TMEM232, TMEM233, TMEM234, TMEM235, TMEM236, TMEM237, TMEM238, TMEM238L, TMEM239, TMEM240,
TMEM242, TMEM243, TMEM244, TMEM245, TMEM246-AS1, TMEM248, TMEM248P1, TMEM25, TMEM250, TMEM252, TMEM252-DT, TMEM253, TMEM254, TMEM255A, TMEM255B, TMEM256, TMEM256P2, TMEM258, TMEM259, TMEM26, TMEM26-AS1, TMEM260, TMEM263, TMEM263-DT, TMEM265,
TMEM266, TMEM266-AS1, TMEM267, TMEM268, TMEM269, TMEM271, TMEM272, TMEM273, TMEM274P, TMEM275, TMEM277P, TMEM278, TMEM30A-DT, TMEM30CP, TMEM31, TMEM33, TMEM35B, TMEM37, TMEM38A, TMEM38B, TMEM38BP1, TMEM39A, TMEM39B, TMEM40, TMEM41A,
TMEM41B, TMEM42, TMEM43, TMEM44, TMEM45A, TMEM45B, TMEM47, TMEM50A, TMEM50B, TMEM51, TMEM51-AS1, TMEM52, TMEM52B, TMEM53, TMEM54, TMEM59, TMEM59L, TMEM60, TMEM61, TMEM62, TMEM63A, TMEM63B, TMEM63C, TMEM64, TMEM65,
TMEM67, TMEM68, TMEM69, TMEM70, TMEM71, TMEM72, TMEM72-AS1, TMEM74, TMEM74B, TMEM78, TMEM79, TMEM80, TMEM81, TMEM82, TMEM86A, TMEM86B, TMEM87A, TMEM87B, TMEM88, TMEM89, TMEM8B, TMEM9, TMEM91, TMEM92, TMEM94,
TMEM95, TMEM97, TMEM97P1, TMEM98, TMEM9B, TMF1, TMIE, TMIGD1, TMIGD2, TMIGD3, TMLHE, TMOD1, TMOD2, TMOD3, TMOD4, TMPO, TMPO-AS1, TMPOP2, TMPPE, TMPRSS11A, TMPRSS11B, TMPRSS11BNL, TMPRSS11CP, TMPRSS11D, TMPRSS11GP,
TMPRSS12, TMPRSS13, TMPRSS15, TMPRSS3, TMPRSS4, TMPRSS5, TMPRSS6, TMPRSS7, TMPRSS9, TMSB10, TMSB15A, TMSB15B, TMSB4X, TMSB4XP4, TMSB4Y, TMT1A, TMT1B, TMTC1, TMTC2, TMTC3, TMTC4, TMUB1, TMUB2, TMX1, TMX2,
TMX2-CTNND1, TMX3, TMX4, TNC, TNF, TNFAIP1, TNFAIP2, TNFAIP3, TNFAIP6, TNFAIP8, TNFRSF10A, TNFRSF10A-DT, TNFRSF10B, TNFRSF10B-AS1, TNFRSF10C, TNFRSF10D, TNFRSF11A, TNFRSF11B, TNFRSF12A, TNFRSF13B, TNFRSF13C, TNFRSF14, TNFRSF17, TNFRSF18, TNFRSF19,
TNFRSF1A, TNFRSF1B, TNFRSF21, TNFRSF25, TNFRSF4, TNFRSF6B, TNFRSF8, TNFRSF9, TNFSF10, TNFSF11, TNFSF12, TNFSF12-TNFSF13, TNFSF13, TNFSF13B, TNFSF14, TNFSF15, TNFSF18, TNFSF4, TNFSF8, TNFSF9, TNIK, TNIP1, TNIP2, TNIP3, TNK1,
TNK2, TNKS, TNKS2, TNKS2-DT, TNMD, TNN, TNNC1, TNNC2, TNNI1, TNNI2, TNNI3, TNNI3K, TNNT1, TNNT2, TNNT3, TNP1, TNP2, TNPO1, TNPO1P1, TNPO2, TNPO3, TNR, TNRC18, TNRC6A, TNRC6B,
TNRC6C, TNRC6C-AS1, TNS1, TNS1-AS1, TNS2, TNS2-AS1, TNS3, TNS4, TNXB, TOB1, TOB1-AS1, TOB2, TOE1, TOGARAM1, TOGARAM2, TOLLIP, TOLLIP-DT, TOM1, TOM1L1, TOM1L2, TOMM20, TOMM20L, TOMM20P2, TOMM20P3, TOMM22,
TOMM22P4, TOMM22P6, TOMM34, TOMM40, TOMM40L, TOMM40P4, TOMM5, TOMM6, TOMM6P1, TOMM7, TOMM70, TONSL, TOP1, TOP1MT, TOP2A, TOP2B, TOP3A, TOP3B, TOP6BL, TOPAZ1, TOPBP1, TOPORS, TOR1A, TOR1AIP1, TOR1AIP2,
TOR1B, TOR2A, TOR3A, TOR4A, TOX, TOX-DT, TOX2, TOX3, TOX4, TOX4P1, TP53, TP53AIP1, TP53BP1, TP53BP2, TP53I11, TP53I13, TP53I3, TP53INP1, TP53INP2, TP53RK, TP53TG1, TP53TG3GP, TP53TG5, TP63, TP73,
TPBG, TPBGL, TPCN1, TPCN2, TPD52, TPD52L1, TPD52L2, TPD52L3, TPGS1, TPGS2, TPH1, TPH2, TPI1, TPI1P2, TPK1, TPM1, TPM2, TPM3, TPM3P9, TPM4, TPMT, TPO, TPP1, TPP2, TPPP,
TPPP2, TPPP3, TPR, TPRA1, TPRG1, TPRG1-AS2, TPRG1L, TPRG1LP1, TPRKB, TPRKBP2, TPRN, TPRX1, TPRXL, TPSG1, TPSP1, TPSP2, TPST1, TPST2, TPST2P1, TPT1, TPT1P3, TPT1P5, TPTE, TPTE2, TPTE2-AS1,
TPTE2P7, TPTEP1, TPX2, TRA2A, TRA2B, TRABD, TRABD-AS1, TRABD2B, TRAC, TRADD, TRAF1, TRAF2, TRAF3, TRAF3IP2, TRAF3IP2-AS1, TRAF3IP3, TRAF4, TRAF5, TRAF6, TRAF7, TRAFD1, TRAIP, TRAJ1, TRAJ10, TRAJ11,
TRAJ12, TRAJ13, TRAJ14, TRAJ16, TRAJ17, TRAJ19, TRAJ20, TRAJ21, TRAJ22, TRAJ23, TRAJ24, TRAJ25, TRAJ26, TRAJ27, TRAJ28, TRAJ29, TRAJ3, TRAJ30, TRAJ31, TRAJ32, TRAJ34, TRAJ35, TRAJ38, TRAJ39, TRAJ4,
TRAJ40, TRAJ41, TRAJ42, TRAJ43, TRAJ44, TRAJ45, TRAJ46, TRAJ47, TRAJ48, TRAJ49, TRAJ5, TRAJ50, TRAJ51, TRAJ52, TRAJ55, TRAJ56, TRAJ57, TRAJ58, TRAJ59, TRAJ6, TRAJ60, TRAJ61, TRAJ7, TRAJ8, TRAJ9,
TRAK1, TRAK2, TRAM1, TRAM1L1, TRAM2, TRAM2-AS1, TRANK1, TRAP1, TRAPPC1, TRAPPC10, TRAPPC11, TRAPPC12, TRAPPC13, TRAPPC14, TRAPPC2, TRAPPC2B, TRAPPC2L, TRAPPC3, TRAPPC3L, TRAPPC4, TRAPPC5, TRAPPC6A, TRAPPC6B, TRAPPC8, TRAPPC9,
TRARG1, TRAT1, TRAV1-1, TRAV1-2, TRAV10, TRAV12-1, TRAV12-2, TRAV12-3, TRAV13-1, TRAV13-2, TRAV14DV4, TRAV16, TRAV17, TRAV18, TRAV2, TRAV20, TRAV21, TRAV22, TRAV23DV6, TRAV24, TRAV25, TRAV26-1, TRAV26-2, TRAV27, TRAV28,
TRAV29DV5, TRAV3, TRAV30, TRAV31, TRAV32, TRAV33, TRAV34, TRAV35, TRAV36DV7, TRAV39, TRAV4, TRAV40, TRAV41, TRAV5, TRAV6, TRAV8-1, TRAV8-2, TRAV8-3, TRAV8-4, TRAV8-6, TRAV9-1, TRAV9-2, TRBC1, TRBC2, TRBD1,
TRBJ1-1, TRBJ1-2, TRBJ1-3, TRBJ2-1, TRBJ2-2, TRBJ2-2P, TRBJ2-3, TRBJ2-4, TRBJ2-5, TRBJ2-6, TRBJ2-7, TRBV10-3, TRBV11-2, TRBV12-1, TRBV12-2, TRBV12-3, TRBV12-4, TRBV12-5, TRBV13, TRBV14, TRBV15, TRBV17, TRBV18, TRBV19, TRBV2,
TRBV20-1, TRBV20OR9-2, TRBV21-1, TRBV22-1, TRBV23-1, TRBV23OR9-2, TRBV24-1, TRBV25-1, TRBV26OR9-2, TRBV27, TRBV28, TRBV29-1, TRBV29OR9-2, TRBV3-1, TRBV30, TRBV4-1, TRBV4-2, TRBV5-1, TRBV5-4, TRBV5-5, TRBV5-6, TRBV5-7, TRBV6-3, TRBV6-4, TRBV6-5,
TRBV6-6, TRBV6-7, TRBV6-8, TRBV7-1, TRBV7-2, TRBV7-3, TRBV7-4, TRBV7-6, TRBV7-9, TRBV8-1, TRBV9, TRBVB, TRCG1P, TRCR1, TRD-AS1, TRDD3, TRDJ1, TRDJ4, TRDMT1, TRDN, TRDN-AS1, TRDV1, TRDV2, TRDV3, TREH,
TREM1, TREM2, TREML1, TREML2, TREML4, TRERF1, TREX1, TREX2, TRG-AS1, TRGC1, TRGJ1, TRGJ2, TRGJP, TRGJP1, TRGJP2, TRGV1, TRGV10, TRGV11, TRGV2, TRGV3, TRGV4, TRGV5, TRGV5P, TRGV7, TRGV8,
TRGV9, TRGVB, TRH, TRHDE, TRHR, TRIAP1, TRIB1, TRIB2, TRIB3, TRIDDENT, TRIL, TRIM10, TRIM11, TRIM11-AS1, TRIM13, TRIM14, TRIM15, TRIM16, TRIM16L, TRIM17, TRIM2, TRIM21, TRIM22, TRIM23, TRIM24,
TRIM25, TRIM26, TRIM26BP, TRIM27, TRIM28, TRIM29, TRIM3, TRIM31, TRIM31-AS1, TRIM32, TRIM33, TRIM34, TRIM35, TRIM36, TRIM37, TRIM38, TRIM39, TRIM4, TRIM40, TRIM41, TRIM42, TRIM43B, TRIM43CP, TRIM44, TRIM45,
TRIM46, TRIM47, TRIM48, TRIM49D2, TRIM5, TRIM50, TRIM51CP, TRIM51FP, TRIM51G, TRIM51JP, TRIM52, TRIM54, TRIM55, TRIM56, TRIM58, TRIM59, TRIM59-IFT80, TRIM6, TRIM6-TRIM34, TRIM60, TRIM61, TRIM62, TRIM63, TRIM64B, TRIM64FP,
TRIM65, TRIM66, TRIM67, TRIM67-AS1, TRIM68, TRIM69, TRIM7, TRIM71, TRIM73, TRIM75, TRIM8, TRIM80P, TRIM9, TRIML1, TRIML2, TRIO, TRIOBP, TRIP10, TRIP11, TRIP12, TRIP13, TRIP4, TRIP6, TRIQK, TRIR,
TRIT1, TRMO, TRMT1, TRMT10A, TRMT10B, TRMT10BP1, TRMT10C, TRMT11, TRMT112, TRMT112P2, TRMT112P5, TRMT112P8, TRMT13, TRMT1L, TRMT1P1, TRMT2A, TRMT2B, TRMT44, TRMT5, TRMT6, TRMT61A, TRMT61B, TRMT9B, TRMU, TRNAU1AP,
TRNP1, TRNT1, TRO, TROAP, TROAP-AS1, TRPA1, TRPC1, TRPC2, TRPC3, TRPC4, TRPC4AP, TRPC5, TRPC5OS, TRPC6, TRPC6P1, TRPC6P3, TRPC6P5, TRPC6P7, TRPC6P9, TRPC7, TRPC7-AS1, TRPC7-AS2, TRPM1, TRPM2, TRPM3,
TRPM4, TRPM5, TRPM6, TRPM7, TRPM8, TRPS1, TRPT1, TRPV1, TRPV2, TRPV3, TRPV4, TRPV5, TRPV6, TRRAP, TRUB1, TRUB2, TSACC, TSBP1, TSC1, TSC2, TSC22D1, TSC22D1-AS1, TSC22D2, TSC22D3, TSC22D4,
TSEN15, TSEN2, TSEN34, TSEN54, TSFM, TSG101, TSGA10, TSGA10IP, TSHR, TSHZ1, TSHZ2, TSHZ3, TSKS, TSKU, TSKU-AS1, TSLIG1, TSLIG2, TSLIG3B, TSLIG3C, TSLP, TSN, TSNARE1, TSNAX, TSNAX-DISC1, TSNAX-DT,
TSNAXIP1, TSPAN1, TSPAN10, TSPAN11, TSPAN12, TSPAN13, TSPAN14, TSPAN15, TSPAN16, TSPAN17, TSPAN18, TSPAN18-AS1, TSPAN19, TSPAN2, TSPAN3, TSPAN31, TSPAN32, TSPAN33, TSPAN4, TSPAN5, TSPAN6, TSPAN7, TSPAN8, TSPAN9, TSPAN9-IT1,
TSPEAR, TSPEAR-AS1, TSPO, TSPO2, TSPOAP1, TSPOAP1-AS1, TSPY26P, TSPYL1, TSPYL2, TSPYL4, TSPYL5, TSPYL6, TSR1, TSR2, TSR3, TSSC2, TSSC4, TSSK1B, TSSK2, TSSK3, TSSK4, TSSK5P, TSSK6, TST, TSTD1,
TSTD2, TSTD3, TSTD3P, TTBK1, TTBK2, TTC1, TTC12, TTC12-DT, TTC13, TTC14, TTC14-DT, TTC16, TTC17, TTC19, TTC21A, TTC21B, TTC22, TTC23, TTC23-AS1, TTC23L, TTC23L-AS1, TTC24, TTC27, TTC28, TTC28-AS1,
TTC29, TTC3, TTC31, TTC32, TTC33, TTC34, TTC36, TTC36-AS1, TTC38, TTC39A, TTC39A-AS1, TTC39B, TTC39C, TTC39C-AS1, TTC4, TTC41P, TTC4P1, TTC5, TTC6, TTC7A, TTC7B, TTC7B-AS1, TTC7B-AS2, TTC8, TTC9,
TTC9-DT, TTC9B, TTC9C, TTF1, TTF2, TTI1, TTI2, TTK, TTL, TTLL1, TTLL10, TTLL10-AS1, TTLL11, TTLL11-IT1, TTLL12, TTLL13, TTLL2, TTLL3, TTLL4, TTLL5, TTLL6, TTLL7, TTLL8, TTLL9, TTN,
TTPA, TTPAL, TTR, TTTY12, TTTY14, TTYH1, TTYH2, TTYH3, TUB, TUB-AS1, TUBA1A, TUBA1B, TUBA1C, TUBA3C, TUBA3D, TUBA3FP, TUBA4A, TUBA4B, TUBA8, TUBAL3, TUBAP1, TUBAP11, TUBAP13, TUBAP14, TUBAP15,
TUBAP2, TUBAP4, TUBAP7, TUBAP8, TUBB, TUBB2A, TUBB2B, TUBB3, TUBB4A, TUBB4B, TUBB4BP1, TUBB4BP2, TUBB6, TUBB6P1, TUBB8, TUBB8B, TUBB8P1, TUBB8P11, TUBB8P3, TUBB8P4, TUBB8P5, TUBB8P6, TUBB8P7, TUBB8P8, TUBBP6,
TUBBP9, TUBD1, TUBE1, TUBG1, TUBG2, TUBGCP2, TUBGCP3, TUBGCP4, TUBGCP5, TUBGCP6, TUFM, TUFMP1, TUFT1, TUG1, TULP1, TULP2, TULP3, TULP4, TUNAR, TUSC1, TUSC2, TUSC3, TUSC7, TUT1, TUT4,
TUT7, TVP23A, TVP23B, TVP23C, TVP23C-CDRT4, TVP23CP1, TVP23CP3, TWF1, TWF2, TWF2-DT, TWIST1, TWIST2, TWNK, TWSG1, TWSG1-DT, TXK, TXLNA, TXLNB, TXLNG, TXLNGY, TXN, TXN2, TXNDC11, TXNDC12, TXNDC12-AS1,
TXNDC15, TXNDC16, TXNDC17, TXNDC5, TXNDC8, TXNDC9, TXNDC9P1, TXNIP, TXNL1, TXNL1P1, TXNL4A, TXNL4B, TXNRD1, TXNRD1-AS1, TXNRD2, TXNRD3, TXNRD3NB-1, TYK2, TYMP, TYMS, TYMSP2, TYR, TYRO3, TYROBP, TYRP1,
TYSND1, TYW1, TYW1B, TYW2, TYW3, TYW5, TZMP1, U2AF1, U2AF1L4, U2AF2, U2SURP, U2SURP-AS1, U2SURPP1, U3, U47924.1, U47924.2, U47924.3, U6, U62317.1, U62317.3, U62631.1, U7, U73169.1, U8, U91324.1,
U91328.2, U91328.3, U95743.1, UACA, UAP1, UAP1L1, UBA1, UBA2, UBA3, UBA5, UBA52, UBA52P9, UBA6, UBA6-DT, UBA7, UBAC1, UBAC2, UBAC2-AS1, UBALD1, UBALD2, UBAP1, UBAP1L, UBAP2, UBAP2L, UBASH3A,
UBASH3B, UBB, UBBP4, UBC, UBD, UBE2A, UBE2B, UBE2C, UBE2D1, UBE2D2, UBE2D3, UBE2D3P3, UBE2D4, UBE2DNL, UBE2E1, UBE2E2, UBE2E2-DT, UBE2E3, UBE2F, UBE2F-SCLY, UBE2FP3, UBE2G1, UBE2G2, UBE2H, UBE2I,
UBE2I-AS1, UBE2J1, UBE2J2, UBE2K, UBE2L3, UBE2L5, UBE2L6, UBE2M, UBE2N, UBE2O, UBE2Q1, UBE2Q1-AS1, UBE2Q2, UBE2Q2P1, UBE2Q2P11, UBE2Q2P12, UBE2Q2P13, UBE2Q2P2, UBE2Q2P6, UBE2Q2P7, UBE2Q2P9, UBE2QL1, UBE2R2, UBE2R2-AS1, UBE2S,
UBE2T, UBE2U, UBE2V1, UBE2V1P10, UBE2V1P12, UBE2V1P4, UBE2V1P5, UBE2V1P6, UBE2V1P7, UBE2V2, UBE2V2P1, UBE2V2P4, UBE2W, UBE2WP1, UBE2Z, UBE3A, UBE3B, UBE3C, UBE3D, UBE4A, UBE4B, UBFD1, UBIAD1, UBL3, UBL4A,
UBL4B, UBL5, UBL5P1, UBL5P4, UBL7, UBL7-DT, UBLCP1, UBN1, UBN2, UBOX5, UBOX5-AS1, UBP1, UBQLN1, UBQLN1-AS1, UBQLN2, UBQLN4, UBR1, UBR2, UBR3, UBR4, UBR5, UBR7, UBTD1, UBTD2, UBTF,
UBTFL7, UBXN1, UBXN10, UBXN10-AS1, UBXN11, UBXN2A, UBXN2B, UBXN4, UBXN6, UBXN7, UBXN7-AS1, UBXN8, UCA1, UCHL1, UCHL1-DT, UCHL3, UCHL5, UCK1, UCK2, UCKL1, UCKL1-AS1, UCMA, UCN, UCN2, UCN3,
UCP1, UCP2, UCP3, UEVLD, UFC1, UFD1, UFD1-AS1, UFL1, UFM1, UFSP1, UFSP2, UGCG, UGDH, UGDH-AS1, UGGT1, UGGT2, UGP2, UGT1A10, UGT1A4, UGT1A5, UGT1A6, UGT1A7, UGT1A9, UGT2A1, UGT2A3,
UGT2B15, UGT2B17, UGT2B26P, UGT2B4, UGT2B7, UGT3A1, UGT3A2, UGT8, UHMK1, UHRF1, UHRF2, UICLM, UIMC1, ULBP1, ULBP2, ULBP3, ULK1, ULK2, ULK3, ULK4, ULK4P1, ULK4P2, UMAD1, UMLILO, UMOD,
UMODL1, UMODL1-AS1, UMPS, UNC119, UNC119B, UNC13A, UNC13B, UNC13C, UNC13D, UNC45A, UNC45B, UNC50, UNC5A, UNC5B, UNC5B-AS1, UNC5C, UNC5CL, UNC5D, UNC79, UNC80, UNC93A, UNC93B1, UNC93B5, UNC93B6, UNCX,
UNG, UNK, UNKL, UNKL-AS1, UPB1, UPF1, UPF2, UPF3A, UPF3B, UPK1A, UPK1B, UPK2, UPK3A, UPK3B, UPP1, UPP2, UPP2-IT1, UPRT, UQCC1, UQCC2, UQCC3, UQCC4, UQCC5, UQCC6, UQCR10,
UQCR11, UQCRB, UQCRB-AS1, UQCRBP2, UQCRC1, UQCRC2, UQCRC2P1, UQCRFS1, UQCRFS1-DT, UQCRH, UQCRHL, UQCRHP4, UQCRQ, URAD, URAHP, URB1, URB2, URGCP, URGCP-MRPS24, URI1, URM1, UROC1, UROD, UROS, USB1,
USE1, USF1, USF1P1, USF2, USF3, USH1C, USH1G, USH2A, USH2A-AS2, USHBP1, USO1, USP1, USP10, USP11, USP12, USP13, USP14, USP15, USP16, USP17L18, USP17L24, USP18, USP19, USP2, USP2-AS1,
USP20, USP21, USP22, USP24, USP24P1, USP25, USP27X, USP27X-DT, USP28, USP29, USP3, USP3-AS1, USP30, USP31, USP32, USP32P1, USP33, USP34, USP34-DT, USP35, USP36, USP37, USP38, USP38-DT, USP39,
USP4, USP40, USP41P, USP42, USP43, USP44, USP45, USP46, USP46-DT, USP47, USP48, USP49, USP5, USP50, USP51, USP53, USP54, USP6, USP6NL, USP6NL-AS1, USP7, USP7-AS1, USP7P1, USP8, USP8P1,
USP9X, USPL1, UST, UTF1, UTP11, UTP14A, UTP14C, UTP15, UTP18, UTP20, UTP23, UTP25, UTP3, UTP4, UTP6, UTRN, UTS2, UTS2B, UTS2R, UTY, UVRAG, UVSSA, UXS1, UXT, UXT-AS1,
VAC14, VAC14-AS1, VAMP1, VAMP2, VAMP3, VAMP4, VAMP5, VAMP7, VAMP8, VANGL1, VANGL2, VAPA, VAPB, VARS1, VARS2, VASH1, VASH2, VASN, VASP, VAT1, VAT1L, Vault, Vault-3, VAV1, VAV2,
VAV3, VAV3-AS1, VAX1, VAX2, VBP1, VCAM1, VCAN, VCAN-AS1, VCF1, VCF2, VCL, VCP, VCPIP1, VCPKMT, VCX, VDAC1, VDAC1P9, VDAC2, VDAC2P4, VDAC3, VDR, VEGFA, VEGFB, VEGFC, VEGFD,
VENTX, VENTXP1, VENTXP2, VEPH1, VESTAR, VEZF1, VEZT, VGF, VGLL1, VGLL2, VGLL3, VGLL4, VHL, VHRT, VIL1, VILL, VIM, VIM-AS1, VIM2P, VIP, VIPAS39, VIPR1, VIPR2, VIRMA, VIRMA-DT,
VIT, VKORC1, VKORC1L1, VLDLR, VLDLR-AS1, VMA12, VMA21, VMA22, VMAC, VMO1, VMP1, VN1R1, VN1R106P, VN1R11P, VN1R18P, VN1R2, VN1R21P, VN1R28P, VN1R32P, VN1R34P, VN1R35P, VN1R37P, VN1R38P, VN1R5, VN1R57P,
VN1R65P, VN1R67P, VN1R71P, VN1R76P, VN1R80P, VN1R83P, VN1R90P, VN1R92P, VN1R93P, VN1R96P, VN1R99P, VN2R10P, VNN1, VNN2, VNN3P, VOPP1, VPREB1, VPREB3, VPS11, VPS13A, VPS13A-AS1, VPS13B, VPS13B-DT, VPS13C, VPS13D,
VPS16, VPS18, VPS25, VPS26A, VPS26B, VPS26BP1, VPS26C, VPS26CP1, VPS28, VPS29, VPS33A, VPS33B, VPS33B-DT, VPS35, VPS35L, VPS35P1, VPS36, VPS37A, VPS37B, VPS37C, VPS37D, VPS39, VPS41, VPS45, VPS4A,
VPS4B, VPS50, VPS51, VPS51P1, VPS51P10, VPS51P11, VPS51P18, VPS51P4, VPS52, VPS53, VPS54, VPS72, VPS8, VPS9D1, VPS9D1-AS1, VRK1, VRK2, VRK3, VRTN, VSIG1, VSIG10, VSIG10L, VSIG4, VSIG8, VSIR,
VSNL1, VSTM1, VSTM2A, VSTM2A-OT1, VSTM2B, VSTM2B-DT, VSTM2L, VSTM4, VSTM5, VSX1, VTA1, VTCN1, VTI1A, VTI1B, VTN, VTRNA1-1, VTRNA1-2, VTRNA1-3, VTRNA2-1, VTRNA2-2P, VWA1, VWA2, VWA3A, VWA3B, VWA5A,
VWA5B1, VWA5B2, VWA7, VWA8, VWA8-AS1, VWC2, VWC2L, VWC2L-IT1, VWCE, VWDE, VWF, VWFP1, VXN, WAC, WAPL, WAPL-DT, WARS1, WARS1P1, WARS2, WARS2-AS1, WAS, WASF1, WASF2, WASF3, WASF5P,
WASH2P, WASH3P, WASHC2A, WASHC2C, WASHC2FP, WASHC3, WASHC4, WASHC5, WASIR2, WASL, WASL-DT, WBP1, WBP11, WBP1LP1, WBP2, WBP2NL, WBP4, WDCP, WDFY1, WDFY2, WDFY3, WDFY3-AS1, WDFY3-AS2, WDFY4, WDHD1,
WDPCP, WDR1, WDR11, WDR11-DT, WDR12, WDR13, WDR17, WDR18, WDR19, WDR20, WDR24, WDR25, WDR26, WDR27, WDR3, WDR31, WDR33, WDR35, WDR35-DT, WDR36, WDR37, WDR38, WDR4, WDR41, WDR43,
WDR44, WDR45, WDR45B, WDR46, WDR47, WDR48, WDR49, WDR5, WDR53, WDR53P1, WDR54, WDR55, WDR59, WDR5B, WDR5B-DT, WDR6, WDR62, WDR64, WDR7, WDR7-OT1, WDR70, WDR70P1, WDR72, WDR73, WDR74,
WDR75, WDR76, WDR77, WDR81, WDR82, WDR83, WDR83OS, WDR86, WDR86-AS1, WDR87, WDR87BP, WDR88, WDR89, WDR90, WDR91, WDR93, WDR97, WDSUB1, WDTC1, WEE1, WEE2, WEE2-AS1, WEE2P1, WFDC1, WFDC10A,
WFDC10B, WFDC11, WFDC12, WFDC13, WFDC2, WFDC21P, WFDC3, WFDC5, WFDC6, WFDC8, WFIKKN1, WFIKKN2, WFS1, WHAMM, WHR1, WHRN, WHSC1L2P, WIF1, WIPF1, WIPF2, WIPF3, WIPI1, WIPI2, WIZ, WLS,
WNK1, WNK2, WNK3, WNK4, WNT1, WNT10A, WNT10B, WNT11, WNT16, WNT2, WNT2B, WNT3, WNT3A, WNT4, WNT5A, WNT5A-AS1, WNT5B, WNT6, WNT7A, WNT7B, WNT8A, WNT8B, WNT9A, WNT9B, WRAP53,
WRAP73, WRN, WRNIP1, WSB1, WSB2, WSCD1, WSCD2, WT1, WT1-AS, WTAP, WTAPP1, WTIP, WWC1, WWC2, WWC2-AS1, WWC2-AS2, WWC3, WWOX, WWOX-AS1, WWP1, WWP1-AS1, WWP2, WWTR1, WWTR1-AS1, XAB2,
XAF1, XAGE-4, XAGE3, XAGE5, XBP1, XCL2, XCR1, XDH, XG, XIAP, XIAPP3, XIRP1, XIRP2, XIST, XK, XKR4, XKR4-AS1, XKR5, XKR6, XKR7, XKR8, XKR9, XKRX, XNDC1N, XPA,
XPC, XPNPEP1, XPNPEP2, XPNPEP3, XPO1, XPO4, XPO5, XPO6, XPO7, XPOT, XPOTP1, XPR1, XRCC1, XRCC2, XRCC3, XRCC4, XRCC5, XRCC6, XRCC6P2, XRCC6P3, XRCC6P4, XRN1, XRN2, XRRA1, XTBD1,
XTBD1P3, XXYLT1, XXYLT1-AS1, XXYLT1-AS2, XYLB, XYLT1, XYLT2, YAE1, YAE1-DT, YAF2, YAP1, YAP1-DT, YAP1P1, YAP1P3, YARS1, YARS2, YBEY, YBX1, YBX1P7, YBX1P9, YBX2, YBX3, YDJC, YEATS2, YEATS4,
YES1, YIF1A, YIF1B, YIPF1, YIPF2, YIPF3, YIPF4, YIPF5, YIPF6, YIPF7, YJEFN3, YJU2, YJU2B, YKT6, YLPM1, YME1L1, YME1L1P2, YOD1, YPEL1, YPEL2, YPEL3, YPEL3-DT, YPEL4, YPEL5, YPEL5P4,
YRDC, YTHDC1, YTHDC2, YTHDF1, YTHDF1P1, YTHDF2, YTHDF3, YTHDF3P1, YWHAB, YWHAE, YWHAEP3, YWHAEP7, YWHAG, YWHAH, YWHAH-AS1, YWHAQ, YWHAQP10, YWHAZ, YY1, YY1AP1, YY2, Y_RNA, Z69666.1, Z69720.1, Z82173.1,
Z82185.1, Z82196.1, Z82196.2, Z82214.1, Z82217.1, Z82243.1, Z82244.1, Z82244.2, Z82249.1, Z83818.2, Z83839.2, Z83851.2, Z85994.1, Z92544.2, Z93241.1, Z93930.2, Z93930.3, Z94721.1, Z95114.4, Z96074.1, Z97192.1, Z97198.1, Z97200.1, Z97205.1, Z97205.2,
Z97652.1, Z97653.1, Z97989.1, Z98200.1, Z98742.1, Z98749.1, Z98752.1, Z98752.4, Z98885.3, Z98949.3, Z99289.2, Z99572.1, Z99755.2, Z99758.1, Z99774.1, Z99916.1, Z99943.1, ZACN, ZAN, ZAP70, ZAR1, ZAR1L, ZBBX, ZBED1, ZBED11,
ZBED2, ZBED3, ZBED3-AS1, ZBED4, ZBED5, ZBED5-AS1, ZBED6, ZBED8, ZBED8L, ZBP1, ZBTB1, ZBTB10, ZBTB11, ZBTB11-AS1, ZBTB12, ZBTB14, ZBTB16, ZBTB17, ZBTB18, ZBTB2, ZBTB20, ZBTB20-AS1, ZBTB20-AS4, ZBTB20-AS5, ZBTB21,
ZBTB22, ZBTB24, ZBTB25, ZBTB26, ZBTB3, ZBTB32, ZBTB33, ZBTB34, ZBTB35, ZBTB37, ZBTB38, ZBTB39, ZBTB4, ZBTB40, ZBTB41, ZBTB42, ZBTB43, ZBTB44, ZBTB44-DT, ZBTB45, ZBTB46, ZBTB47, ZBTB48, ZBTB49, ZBTB5,
ZBTB6, ZBTB7A, ZBTB7B, ZBTB7C, ZBTB7C-AS2, ZBTB8A, ZBTB8B, ZBTB9, ZC2HC1A, ZC2HC1B, ZC2HC1C, ZC3H10, ZC3H11A, ZC3H11B, ZC3H11D, ZC3H12A, ZC3H12C, ZC3H12D, ZC3H13, ZC3H14, ZC3H15, ZC3H18, ZC3H3, ZC3H4, ZC3H6,
ZC3H7A, ZC3H7B, ZC3H8, ZC3HAV1, ZC3HAV1L, ZC3HC1, ZC4H2, ZCCHC10, ZCCHC12, ZCCHC13, ZCCHC14, ZCCHC17, ZCCHC18, ZCCHC2, ZCCHC24, ZCCHC3, ZCCHC4, ZCCHC7, ZCCHC8, ZCCHC9, ZCRB1, ZCWPW1, ZCWPW2, ZDBF2, ZDHHC1,
ZDHHC11, ZDHHC11B, ZDHHC12, ZDHHC13, ZDHHC14, ZDHHC15, ZDHHC16, ZDHHC17, ZDHHC18, ZDHHC19, ZDHHC1P1, ZDHHC2, ZDHHC20, ZDHHC20P1, ZDHHC20P2, ZDHHC20P3, ZDHHC21, ZDHHC22, ZDHHC23, ZDHHC24, ZDHHC3, ZDHHC4, ZDHHC5, ZDHHC6, ZDHHC7,
ZDHHC8, ZDHHC8BP, ZDHHC9, ZEB1, ZEB1-AS1, ZEB2, ZEB2-AS1, ZEB2P1, ZER1, ZFAND1, ZFAND2A, ZFAND2A-DT, ZFAND2B, ZFAND3, ZFAND3-DT, ZFAND4, ZFAND5, ZFAND6, ZFAS1, ZFAT, ZFC3H1, ZFHX2, ZFHX3, ZFHX3-AS1, ZFHX4,
ZFHX4-AS1, ZFP1, ZFP14, ZFP2, ZFP28, ZFP28-DT, ZFP3, ZFP3-DT, ZFP30, ZFP36, ZFP36L1, ZFP36L2, ZFP37, ZFP41, ZFP42, ZFP57, ZFP62, ZFP64, ZFP69, ZFP69B, ZFP82, ZFP90, ZFP91, ZFP91P1, ZFPL1,
ZFPM1, ZFPM1-AS1, ZFPM2, ZFR, ZFR2, ZFTA, ZFTRAF1, ZFX, ZFX-AS1, ZFY, ZFYVE1, ZFYVE16, ZFYVE19, ZFYVE21, ZFYVE26, ZFYVE27, ZFYVE28, ZFYVE9, ZFYVE9P1, ZG16B, ZGLP1, ZGPAT, ZGRF1, ZHX1, ZHX1-C8orf76,
ZHX2, ZHX3, ZIC1, ZIC2, ZIC3, ZIC4, ZIC5, ZIK1, ZIM2, ZIM2-AS1, ZKSCAN1, ZKSCAN2, ZKSCAN2-DT, ZKSCAN3, ZKSCAN4, ZKSCAN5, ZKSCAN7, ZKSCAN7P1, ZKSCAN8, ZKSCAN8P2, ZMAT1, ZMAT2, ZMAT3, ZMAT4, ZMAT5,
ZMIZ1, ZMIZ1-AS1, ZMIZ2, ZMPSTE24, ZMYM1, ZMYM2, ZMYM3, ZMYM4, ZMYM4-AS1, ZMYM5, ZMYM6, ZMYND10, ZMYND11, ZMYND12, ZMYND15, ZMYND19, ZMYND8, ZNF10, ZNF100, ZNF101, ZNF101P2, ZNF106, ZNF107, ZNF112, ZNF114,
ZNF12, ZNF121, ZNF124, ZNF132, ZNF133, ZNF134, ZNF135, ZNF136, ZNF138, ZNF14, ZNF140, ZNF141, ZNF142, ZNF143, ZNF143-AS1, ZNF146, ZNF148, ZNF154, ZNF155, ZNF16, ZNF160, ZNF165, ZNF169, ZNF17, ZNF174,
ZNF175, ZNF177, ZNF18, ZNF180, ZNF181, ZNF182, ZNF184, ZNF185, ZNF189, ZNF19, ZNF195, ZNF2, ZNF20, ZNF200, ZNF202, ZNF205, ZNF207, ZNF208, ZNF211, ZNF212, ZNF213, ZNF213-AS1, ZNF214, ZNF215, ZNF217,
ZNF219, ZNF22, ZNF22-AS1, ZNF221, ZNF222, ZNF223, ZNF224, ZNF225, ZNF225-AS1, ZNF226, ZNF227, ZNF229, ZNF23, ZNF230, ZNF230-DT, ZNF232, ZNF232-AS1, ZNF233, ZNF234, ZNF235, ZNF236, ZNF236-DT, ZNF239, ZNF24, ZNF248,
ZNF25, ZNF25-DT, ZNF250, ZNF251, ZNF252P, ZNF252P-AS1, ZNF253, ZNF254, ZNF256, ZNF257, ZNF26, ZNF260, ZNF263, ZNF264, ZNF266, ZNF267, ZNF268, ZNF271P, ZNF273, ZNF274, ZNF276, ZNF276-AS1, ZNF277, ZNF28, ZNF280A,
ZNF280B, ZNF280C, ZNF280D, ZNF281, ZNF282, ZNF283, ZNF284, ZNF285, ZNF286A, ZNF286B, ZNF287, ZNF292, ZNF295-AS1, ZNF296, ZNF3, ZNF30, ZNF300, ZNF300P1, ZNF302, ZNF304, ZNF311, ZNF316, ZNF317, ZNF318, ZNF319,
ZNF32, ZNF320, ZNF321P, ZNF322, ZNF324, ZNF324B, ZNF326, ZNF329, ZNF331, ZNF333, ZNF334, ZNF335, ZNF337, ZNF337-AS1, ZNF33A, ZNF33B, ZNF34, ZNF341, ZNF341-AS1, ZNF343, ZNF345, ZNF346, ZNF347, ZNF35, ZNF350,
ZNF354A, ZNF354B, ZNF354C, ZNF358, ZNF362, ZNF365, ZNF367, ZNF37A, ZNF37BP, ZNF382, ZNF383, ZNF384, ZNF385A, ZNF385B, ZNF385C, ZNF385D, ZNF385D-AS1, ZNF385D-AS2, ZNF391, ZNF394, ZNF395, ZNF396, ZNF397, ZNF398, ZNF407,
ZNF407-AS1, ZNF408, ZNF41, ZNF410, ZNF414, ZNF415, ZNF415P1, ZNF416, ZNF417, ZNF418, ZNF419, ZNF420, ZNF423, ZNF425, ZNF426, ZNF426-DT, ZNF428, ZNF429, ZNF43, ZNF430, ZNF431, ZNF432, ZNF433, ZNF433-AS1, ZNF436,
ZNF436-AS1, ZNF438, ZNF439, ZNF44, ZNF440, ZNF441, ZNF442, ZNF443, ZNF444, ZNF445, ZNF446, ZNF449, ZNF45, ZNF451, ZNF454, ZNF460, ZNF460-AS1, ZNF461, ZNF462, ZNF467, ZNF468, ZNF469, ZNF470, ZNF470-DT, ZNF471,
ZNF473, ZNF473-AS1, ZNF474-AS1, ZNF475, ZNF479, ZNF48, ZNF480, ZNF483, ZNF484, ZNF485, ZNF486, ZNF487, ZNF488, ZNF490, ZNF491, ZNF492, ZNF493, ZNF496, ZNF497, ZNF500, ZNF501, ZNF502, ZNF503, ZNF503-AS1, ZNF503-AS2,
ZNF506, ZNF507, ZNF510, ZNF511, ZNF511-PRAP1, ZNF512, ZNF512B, ZNF513, ZNF514, ZNF516, ZNF516-AS1, ZNF516-DT, ZNF517, ZNF518A, ZNF518B, ZNF519, ZNF521, ZNF524, ZNF525, ZNF526, ZNF527, ZNF528, ZNF528-AS1, ZNF529, ZNF529-AS1,
ZNF530, ZNF532, ZNF534, ZNF536, ZNF540, ZNF541, ZNF542P, ZNF543, ZNF544, ZNF546, ZNF547, ZNF548, ZNF549, ZNF550, ZNF551, ZNF552, ZNF554, ZNF555, ZNF556, ZNF557, ZNF558, ZNF559, ZNF559-ZNF177, ZNF560, ZNF561,
ZNF561-AS1, ZNF562, ZNF563, ZNF564, ZNF565, ZNF566, ZNF566-AS1, ZNF567, ZNF568, ZNF569, ZNF56P, ZNF57, ZNF570, ZNF571, ZNF571-AS1, ZNF572, ZNF573, ZNF574, ZNF575, ZNF576, ZNF577, ZNF578, ZNF579, ZNF580, ZNF581,
ZNF582, ZNF582-DT, ZNF583, ZNF584, ZNF585A, ZNF585B, ZNF586, ZNF587, ZNF587B, ZNF589, ZNF592, ZNF593, ZNF593OS, ZNF594, ZNF594-DT, ZNF595, ZNF596, ZNF597, ZNF598, ZNF599, ZNF600, ZNF605, ZNF606, ZNF606-AS1, ZNF607,
ZNF608, ZNF609, ZNF610, ZNF611, ZNF613, ZNF614, ZNF615, ZNF616, ZNF618, ZNF619, ZNF620, ZNF621, ZNF622, ZNF623, ZNF624, ZNF625, ZNF626, ZNF627, ZNF628, ZNF629, ZNF630, ZNF638, ZNF639, ZNF641, ZNF644,
ZNF646, ZNF648, ZNF649, ZNF649-AS1, ZNF652, ZNF652-AS1, ZNF653, ZNF654, ZNF655, ZNF658, ZNF66, ZNF660, ZNF662, ZNF664, ZNF665, ZNF667, ZNF667-AS1, ZNF668, ZNF669, ZNF670, ZNF670-ZNF695, ZNF671, ZNF672, ZNF674, ZNF674-AS1,
ZNF675, ZNF677, ZNF678, ZNF679, ZNF680, ZNF681, ZNF682, ZNF683, ZNF684, ZNF687, ZNF687-AS1, ZNF688, ZNF689, ZNF69, ZNF691, ZNF691-DT, ZNF692, ZNF692-DT, ZNF695, ZNF696, ZNF697, ZNF699, ZNF7, ZNF70, ZNF700,
ZNF701, ZNF702P, ZNF703, ZNF704, ZNF705A, ZNF706, ZNF708, ZNF709, ZNF71, ZNF710, ZNF710-AS1, ZNF711, ZNF713, ZNF714, ZNF717, ZNF718, ZNF721, ZNF722, ZNF723, ZNF724, ZNF727, ZNF728, ZNF729, ZNF730, ZNF732,
ZNF735, ZNF736, ZNF737, ZNF738, ZNF74, ZNF740, ZNF746, ZNF747, ZNF747-DT, ZNF749, ZNF750, ZNF75A, ZNF75D, ZNF76, ZNF761, ZNF763, ZNF764, ZNF765, ZNF766, ZNF767P, ZNF768, ZNF77, ZNF770, ZNF771, ZNF772,
ZNF773, ZNF774, ZNF775, ZNF775-AS1, ZNF776, ZNF777, ZNF778, ZNF778-DT, ZNF780A, ZNF780B, ZNF781, ZNF782, ZNF783, ZNF784, ZNF785, ZNF786, ZNF787, ZNF789, ZNF79, ZNF790, ZNF790-AS1, ZNF791, ZNF792, ZNF793, ZNF793-AS1,
ZNF799, ZNF8, ZNF8-DT, ZNF8-ERVK3-1, ZNF80, ZNF800, ZNF804A, ZNF804B, ZNF805, ZNF808, ZNF81, ZNF813, ZNF814, ZNF816, ZNF816-ZNF321P, ZNF818P, ZNF821, ZNF823, ZNF826P, ZNF827, ZNF829, ZNF83, ZNF830, ZNF831, ZNF833P,
ZNF835, ZNF836, ZNF837, ZNF839, ZNF84, ZNF84-DT, ZNF841, ZNF843, ZNF844, ZNF845, ZNF849P, ZNF85, ZNF850, ZNF850-DT, ZNF852, ZNF853, ZNF860, ZNF861P, ZNF862, ZNF865, ZNF875, ZNF876P, ZNF878, ZNF879, ZNF880,
ZNF888, ZNF890P, ZNF891, ZNF892, ZNF90, ZNF91, ZNF92, ZNF93, ZNF98, ZNF99, ZNFX1, ZNG1A, ZNG1B, ZNG1E, ZNHIT1, ZNHIT2, ZNHIT3, ZNHIT6, ZNRD2, ZNRF1, ZNRF2, ZNRF3, ZNRF3-AS1, ZP1, ZP2,
ZP3, ZP3RP, ZP4, ZPBP, ZPBP2, ZPLD1, ZPLD2P, ZPR1, ZRANB1, ZRANB2, ZRANB2-DT, ZRANB3, ZRSR2, ZRSR2P1, ZSCAN1, ZSCAN10, ZSCAN12, ZSCAN16, ZSCAN16-AS1, ZSCAN18, ZSCAN2, ZSCAN20, ZSCAN21, ZSCAN22, ZSCAN23,
ZSCAN25, ZSCAN26, ZSCAN29, ZSCAN30, ZSCAN31, ZSCAN32, ZSCAN4, ZSCAN5A, ZSCAN5A-AS1, ZSCAN5C, ZSCAN9, ZSWIM1, ZSWIM2, ZSWIM3, ZSWIM4, ZSWIM5, ZSWIM6, ZSWIM7, ZSWIM8, ZSWIM8-AS1, ZSWIM9, ZUP1, ZW10, ZWILCH, ZWINT,
ZXDA, ZXDB, ZXDC, ZYG11A, ZYG11B, ZYX, ZZEF1, ZZZ3
